PD177936
Homo sapiens, Probes & Drugs

Targets (6):
- ADRA2A (adrenoceptor alpha 2A): cellular pActivity 6.68
- ADRA1B (adrenoceptor alpha 1B): biochemical pActivity 4.96
- ADRA2B (adrenoceptor alpha 2B): cellular pActivity 5.82
- ADRA2C (adrenoceptor alpha 2C): cellular pActivity 5.62
- ADRA1A (adrenoceptor alpha 1A): biochemical pActivity 4.96
- ADRA1D (adrenoceptor alpha 1D): biochemical pActivity 4.96
